Organism: Homo sapiens
Source: Enrichr library Jensen COMPARTMENTS
Set type: proteins located in a subcellular compartment
Resource: http://compartments.jensenlab.org/

Genes (13):
- H2AX (H2A.X variant histone)
- TNP1 (transition protein 1)
- KIF6 (kinesin family member 6)
- TOPBP1 (DNA topoisomerase II binding protein 1)
- SYCP1 (synaptonemal complex protein 1)
- HSPA2 (heat shock protein family A (Hsp70) member 2)
- REC8 (REC8 meiotic cohesin complex component)
- TRIP13 (thyroid hormone receptor interactor 13)
- ACTL7A (actin like 7A)
- TNP2 (transition protein 2)
- TCFL5 (transcription factor like 5)
- MLH1 (mutL homolog 1)
- ACTRT3 (actin related protein T3)

Gene list: Male germ cell nucleus
